# synaptic target recognition

Organism: Bos taurus
Source: Gene Ontology annotations
Aspect: biological process
Evidence codes: IEA electronic annotation

The process in which a neuronal cell in a multicellular organism interprets signals produced by potential target cells, with which it may form synapses.

Genes annotated directly (2):
- PLXND1 (plexin D1): involved in, IEA
- YWHAZ (tyrosine 3-monooxygenase/tryptophan 5-monooxygenase activation protein zeta): involved in, IEA

Identifier: GO:0008039
Synonyms: neuronal targeting
Parent terms: is a neuron recognition
